Prodigiosin
Homo sapiens, DSigDB

Evidence: ChEMBL activity

Targets (1):
- TOP1 (DNA topoisomerase I)
